Organism: Gallus gallus
Source: Gene Ontology annotations
Aspect: biological process
Evidence codes: IBA biological aspect of ancestor; IEA electronic annotation

Genes annotated directly (2):
- STBD1 (starch binding domain 1): involved in, IBA; IEA
- TMEM106B (transmembrane protein 106B): involved in, IBA

Genes annotated directly: involved in, IEA (9):
- A0A8V0ZVA9
- AP3D1 (adaptor related protein complex 3 delta 1 subunit)
- ATP13A2 (ATPase 13A2)
- HGSNAT (heparan-alpha-glucosaminide N-acetyltransferase)
- IGF2R (insulin like growth factor 2 receptor)
- M6PR (mannose-6-phosphate receptor, cation dependent)
- NEDD4 (NEDD4 E3 ubiquitin protein ligase)
- PCSK9 (proprotein convertase subtilisin/kexin type 9)
- VPS53 (VPS53 subunit of GARP complex)

Further genes annotated to more specific terms (73):
A0A8V0YM68, AKTIP, ANKFY1, AP1G1, AP4M1, ARL8A, ARL8B, ARL8BL, BIN1, C9orf72, CCDC91, CHMP1B, CHMP2A, CHMP2B, CHMP3, CHMP4C, CHMP5, CHMP7, CLU, DENND3, DTX3L, EHD3, EPG5, FHIP1B, GAK,
GCC2, GGA3, GNPTAB, HGS, HOOK1, HOOK3, HSPA8, KIF13A, LAMP1, LAMP2, LAPTM5, LYST, MFSD1, MGRN1, MVB12A, NPC1, PARK2, PINK1, PLEKHF1, PLEKHF2, RAB38, RAB7A, RAB7B, RBSN, RILP,
SCARB2, SLC17A9, SLC30A2, SLC30A3, SLC30A4, SLC45A1, SNX16, SORL1, SORT1, TGFBRAP1, TPCN2, TRAK1, UBXN6, VAMP7, VPS16, VPS18, VPS33A, VPS35, VPS41, VPS4A, VPS4B, VPS54, ZFYVE16

GO term: lysosomal transport
The directed movement of substances into, out of or within a lysosome.
Identifier: GO:0007041
Parent terms: is a vacuolar transport
Child terms with annotated genes: protein targeting to lysosome (20); endosome to lysosome transport (32); lysosome to ER cholesterol transport (3); Golgi to lysosome transport (12); mitochondrion to lysosome vesicle-mediated transport (3); zinc ion import into lysosome (4); purine nucleotide import into lysosome (1); transmembrane transport from lysosomal lumen to cytosol (2); late endosome to lysosome transport (13)
